Set: A431
Species: Homo sapiens
Database: Harmonizome dataset COSMIC Cell Line Gene CNV Profiles
Description: Human epidermoid carcinoma established from the solid tumor of an 85-year-old woman; cells were reported to have large numbers of EGF binding sites; cell line was used as indicator cell line for anti-TGF binding. (BRENDA Tissue and Enzyme Source Ontology, BTO_0000017)
Set type: cell line
Association: gene-cell line associations by copy number variation of gene across cell lines
Measurement: copy number variation by microarray

High copy number (13):
- VOPP1 (VOPP1 WW domain binding protein)
- LANCL2 (LanC like glutathione S-transferase 2)
- EGFR-AS1 (EGFR antisense RNA 1)
- EGFR (epidermal growth factor receptor)
- FADD (Fas associated via death domain)
- MIR548K (microRNA 548k)
- PPFIA1 (PPFI scaffold protein A1)
- CTTN (cortactin)
- ANO1 (anoctamin 1)
- PPARGC1A (PPARG coactivator 1 alpha)
- MIR548AJ2 (microRNA 548aj-2)
- SHANK2-AS1 (SHANK2 antisense RNA 1)
- SHANK2 (SH3 and multiple ankyrin repeat domains 2)

Low copy number (2):
ELK2AP ALG1L2
